positive regulation of protein K63-linked ubiquitination
Canis lupus familiaris, Gene Ontology annotations

Any process that activates or increases the frequency, rate or extent of protein K63-linked ubiquitination.

Identifier: GO:1902523
Synonyms: positive regulation of protein K63-linked polyubiquitination; up regulation of protein K63-linked polyubiquitination; up regulation of protein K63-linked ubiquitination; up-regulation of protein K63-linked polyubiquitination; up-regulation of protein K63-linked ubiquitination; upregulation of protein K63-linked polyubiquitination
Parent terms: is a regulation of protein K63-linked ubiquitination; is a positive regulation of protein polyubiquitination
Regulates: positively regulates protein K63-linked ubiquitination
Aspect: biological process
Evidence codes: IEA electronic annotation

Genes annotated directly: involved in, IEA (7):
- BIRC2 (baculoviral IAP repeat containing 2)
- KCTD10 (potassium channel tetramerization domain containing 10)
- LOC119868036 (ubiquitin-conjugating enzyme E2 variant 2)
- LOC119877539 (ubiquitin-conjugating enzyme E2 N)
- NOD2 (nucleotide binding oligomerization domain containing 2)
- PTPN22 (protein tyrosine phosphatase non-receptor type 22)
- UBE2V1 (ubiquitin conjugating enzyme E2 V1)
